# negative regulation of cholesterol biosynthetic process

Organism: Mus musculus
Source: Gene Ontology annotations
Aspect: biological process
Evidence codes: IDA direct assay; IEA electronic annotation; IMP mutant phenotype; ISO sequence orthology

Any process that stops, prevents, or reduces the frequency, rate or extent of the chemical reactions and pathways resulting in the formation of cholesterol.

Genes annotated directly (2):
- Apoe (apolipoprotein E): involved in, ISO; IEA
- Idi2 (isopentenyl-diphosphate delta isomerase 2): acts upstream of or within, IMP PMID:17202134 | involved in, IDA PMID:17202134

Genes annotated directly: involved in, IEA; ISO (5):
- Erlin2 (ER lipid raft associated 2)
- Erlin1 (ER lipid raft associated 1)
- Chlsn (cholesin)
- Insig1 (insulin induced gene 1)
- Marchf6 (membrane associated ring-CH-type finger 6)

Identifier: GO:0045541
Synonyms: down regulation of cholesterol biosynthetic process; down-regulation of cholesterol biosynthetic process; downregulation of cholesterol biosynthetic process; negative regulation of cholesterol anabolism; negative regulation of cholesterol biosynthesis; negative regulation of cholesterol formation
Parent terms: is a regulation of cholesterol biosynthetic process; is a negative regulation of cholesterol metabolic process; is a negative regulation of sterol biosynthetic process; is a negative regulation of alcohol biosynthetic process
Regulates: negatively regulates cholesterol biosynthetic process
